Organism: Sus scrofa
Source: Gene Ontology annotations
Aspect: biological process
Evidence codes: IBA biological aspect of ancestor; IEA electronic annotation

Genes annotated directly (3):
- SEMA4A (semaphorin 4A): involved in, IEA
- VSTM5 (V-set and transmembrane domain containing 5): involved in, IBA; IEA
- WNT7A (Wnt family member 7A): involved in, IEA

GO term: positive regulation of excitatory synapse assembly
Any process that activates or increases the frequency, rate or extent of excitatory synapse assembly.
Identifier: GO:1904891
Synonyms: positive regulation of excitatory synapse formation; up regulation of excitatory synapse assembly; up regulation of excitatory synapse formation; up-regulation of excitatory synapse assembly; up-regulation of excitatory synapse formation; upregulation of excitatory synapse assembly
Parent terms: is a positive regulation of synapse assembly; is a regulation of excitatory synapse assembly
Regulates: positively regulates excitatory synapse assembly
